Organism: Mus musculus
Source: MSigDB 2026.2.Mm, GO biological process

Members (8):
- Abat (4-aminobutyrate aminotransferase)
- Cnr1 (cannabinoid receptor 1)
- Drd2 (dopamine receptor D2)
- Entpd1 (ectonucleoside triphosphate diphosphohydrolase 1)
- Gabbr1 (gamma-aminobutyric acid type B receptor subunit 1)
- Hc (hemolytic complement)
- Myo5a (myosin VA)
- Syt11 (synaptotagmin XI)

Gene set: GOBP_NEGATIVE_REGULATION_OF_DOPAMINE_SECRETION
negative regulation of dopamine secretion
Exact source: GO:0033602
